Gene list: PMC7848376-SCT3-10-251-s003.docx-3-PI3K-AKT SIGNALING PATHWAY TARGET GENES N 209 AKT1
Species: Homo sapiens
Database: Enrichr library Rummagene kinases
Study: PMC7848376
Set type: gene sets mined from supplementary tables of open-access papers
Resource: https://rummagene.com/

Genes (22):
- AKT1 (AKT serine/threonine kinase 1)
- BRCA1 (BRCA1 DNA repair associated)
- C8orf44-SGK3 (C8orf44-SGK3 readthrough)
- CDK6 (cyclin dependent kinase 6)
- COL1A1 (collagen type I alpha 1 chain)
- COL6A1 (collagen type VI alpha 1 chain)
- EFNA1 (ephrin A1)
- EIF4EBP1 (eukaryotic translation initiation factor 4E binding protein 1)
- FGFR2 (fibroblast growth factor receptor 2)
- GNB1 (G protein subunit beta 1)
- GNG2 (G protein subunit gamma 2)
- IFNAR2 (interferon alpha and beta receptor subunit 2)
- IRS1 (insulin receptor substrate 1)
- ITGAV (integrin subunit alpha V)
- KITLG (KIT ligand)
- MAPK1 (mitogen-activated protein kinase 1)
- NOS3 (nitric oxide synthase 3)
- PIK3R1 (phosphoinositide-3-kinase regulatory subunit 1)
- PPP2R2A (protein phosphatase 2 regulatory subunit Balpha)
- RAF1 (Raf-1 proto-oncogene, serine/threonine kinase)
- SGK3 (serum/glucocorticoid regulated kinase family member 3)
- VEGFB (vascular endothelial growth factor B)
